Set: hairy cell leukemia cell line
Species: Homo sapiens
Database: Harmonizome dataset TISSUES Text-mining Tissue Protein Expression Evidence Scores
Description: A form of chronic leukemia marked by splenomegaly and the large, mononuclear, villus-covered cells called hairy cells in the bone marrow, spleen, liver, and peripheral blood. (BRENDA Tissue and Enzyme Source Ontology, BTO_0003681)
Set type: tissue
Association: protein-tissue associations from automated text-mining of biomedical literature
Measurement: association by text-mining

Genes (161):
MOB2, MOB1A, STK38, COPG1, MOB4, MOB1B, STK38L, RHO, HSPA9, SGMS1, STK3, SFXN3, SAV1, STK26, FAM120C, NEGR1, DNAJC28, CRB2, CWC15, ROM1, MTX3, SUCLA2, ATP6V1C1, CTNS, ABCB9,
CDO1, LATS1, ATN1, CRB3, TAOK1, FBXO44, SLC25A30, YAP1, LATS2, ARFRP1, CLEC3A, MOBP, SP7, MLN, PLS1, CLEC2B, CLEC10A, SOX21, XDH, FOXD3, CCT4, TIMP1, MAGEE1, ACAA2, PLAC1,
MAP4K2, STRN, SFRP2, STK25, NOC2L, NUMB, INF2, MAPRE2, ALDH18A1, PLS3, CSF2, TECR, PPT1, CPLX2, POMGNT1, TMPRSS11D, SLC34A1, CBARP, PTCH2, KITLG, H1-1, GRM2, SDCBP, ACAA1, REEP5,
SUOX, PABPN1, HOXA2, SLURP1, RING1, ALDH5A1, CDON, F13A1, CXCL3, SLK, GPBAR1, SDHA, NMS, VIM, ACO1, PLK4, SOX6, LRBA, LARGE1, ADH5, EPOR, GRM7, AIF1, DLD, CTSC,
KLK15, POU2F3, CASR, FCGR3A, GNAT3, RGS2, PCSK7, SUMF2, CSF3, S100B, CSF2RA, PTH, PTGDR, GP6, PHF1, PDSS1, GP2, DHFR, APEH, CSF3R, RGMA, GOLPH3, MIXL1, PRDX6, PTH1R,
ADO, CDA, CDIPT, CNP, INA, FLT3, NDUFAB1, CNTN2, COMP, SCN2A, IL3, MPL, MCM8, FCGR1A, IL2, TGFB3, IL6, LYZ, IL5, REL, GJC1, SFRP1, MYC, PLP1, GCLC,
MAP1B, SFTPB, PTHLH, CALB2, FGFR1, GSS, EPO, THPO, FBL, MTR, RUNX2
